Organism: Homo sapiens
Source: DisGeNET, all sources
Class: Disease or Syndrome

Score 0.3 or more (1):
- LEP (leptin)

Score below 0.1, mostly text-mined (14):
LEPR, AGRP, CMKLR1, CNTF, CMKLR2, NPY2R, SERPINE1, PPARG, RARRES2, TBX1, TRH, VEGFA, WNT5A, FGF21

Disease: LEPTIN DEFICIENCY OR DYSFUNCTION
UMLS: C3554224
